Organism: Mus musculus
Source: TransmiR v3, ChIP-seq

Level 1: binding at a predicted promoter (2):
- mmu-mir-101c
- mmu-mir-6236

Transcription factor: Top2a (topoisomerase (DNA) II alpha)
